Gene set: intrinsic component of golgi membrane
Species: Homo sapiens
Database: Harmonizome dataset COMPARTMENTS Curated Protein Localization Evidence Scores
Description: The component of the Golgi membrane consisting of gene products and protein complexes that have some covalently attached part (e.g. peptide sequence or GPI anchor), which spans or is embedded in one or both leaflets of the membrane. (Gene Ontology, GO_0031228)
Set type: cellular component
Association: protein-cellular component associations by integrating evidence from manual literature curation
Measurement: association by literature curation

Genes (47):
- CHST2 (carbohydrate sulfotransferase 2)
- QSOX1 (quiescin sulfhydryl oxidase 1)
- TBC1D20 (TBC1 domain family member 20)
- UBIAD1 (UbiA prenyltransferase domain containing 1)
- RER1 (retention in endoplasmic reticulum sorting receptor 1)
- SGMS2 (sphingomyelin synthase 2)
- SGMS1 (sphingomyelin synthase 1)
- A4GALT (alpha 1,4-galactosyltransferase (P1PK blood group))
- B3GNT1
- STEAP2 (STEAP2 metalloreductase)
- ACER2 (alkaline ceramidase 2)
- CSGALNACT2 (chondroitin sulfate N-acetylgalactosaminyltransferase 2)
- CHST5 (carbohydrate sulfotransferase 5)
- CHST4 (carbohydrate sulfotransferase 4)
- PCSK7 (proprotein convertase subtilisin/kexin type 7)
- MAN1C1 (mannosidase alpha class 1C member 1)
- LARGE1 (LARGE xylosyl- and glucuronyltransferase 1)
- CHST12 (carbohydrate sulfotransferase 12)
- ACER3 (alkaline ceramidase 3)
- ENTPD4 (ectonucleoside triphosphate diphosphohydrolase 4)
- CSGALNACT1 (chondroitin sulfate N-acetylgalactosaminyltransferase 1)
- GOLGA7 (golgin A7)
- ZDHHC9 (zDHHC palmitoyltransferase 9)
- GALNT2 (polypeptide N-acetylgalactosaminyltransferase 2)
- SLC39A13 (solute carrier family 39 member 13)
- ST8SIA2 (ST8 alpha-N-acetyl-neuraminide alpha-2,8-sialyltransferase 2)
- ST3GAL5 (ST3 beta-galactoside alpha-2,3-sialyltransferase 5)
- ST3GAL4 (ST3 beta-galactoside alpha-2,3-sialyltransferase 4)
- B4GALNT2 (beta-1,4-N-acetyl-galactosaminyltransferase 2 (SID blood group))
- ST6GAL1 (ST6 beta-galactoside alpha-2,6-sialyltransferase 1)
- ST3GAL6 (ST3 beta-galactoside alpha-2,3-sialyltransferase 6)
- RFNG (RFNG O-fucosylpeptide 3-beta-N-acetylglucosaminyltransferase)
- B4GALNT1 (beta-1,4-N-acetyl-galactosaminyltransferase 1)
- ST6GALNAC5 (ST6 N-acetylgalactosaminide alpha-2,6-sialyltransferase 5)
- ST6GALNAC2 (ST6 N-acetylgalactosaminide alpha-2,6-sialyltransferase 2)
- CUX1 (cut like homeobox 1)
- ST3GAL1 (ST3 beta-galactoside alpha-2,3-sialyltransferase 1)
- ST8SIA4 (ST8 alpha-N-acetyl-neuraminide alpha-2,8-sialyltransferase 4)
- ST8SIA5 (ST8 alpha-N-acetyl-neuraminide alpha-2,8-sialyltransferase 5)
- LFNG (LFNG O-fucosylpeptide 3-beta-N-acetylglucosaminyltransferase)
- ST8SIA1 (ST8 alpha-N-acetyl-neuraminide alpha-2,8-sialyltransferase 1)
- ST8SIA6 (ST8 alpha-N-acetyl-neuraminide alpha-2,8-sialyltransferase 6)
- ST8SIA3 (ST8 alpha-N-acetyl-neuraminide alpha-2,8-sialyltransferase 3)
- MFNG (MFNG O-fucosylpeptide 3-beta-N-acetylglucosaminyltransferase)
- ST3GAL3 (ST3 beta-galactoside alpha-2,3-sialyltransferase 3)
- ST3GAL2 (ST3 beta-galactoside alpha-2,3-sialyltransferase 2)
- BET1L (Bet1 golgi vesicular membrane trafficking protein like)
